microRNA set: myo-inositol:sodium symporter activity (GO:0005367)
Species: Homo sapiens
Database: miEAA, GO Annotations indirect mature

microRNAs (68):
- hsa-miR-106a-5p
- hsa-miR-106b-5p
- hsa-miR-1252-5p
- hsa-miR-128-3p
- hsa-miR-1297
- hsa-miR-130b-3p
- hsa-miR-17-5p
- hsa-miR-183-5p
- hsa-miR-20a-5p
- hsa-miR-20b-5p
- hsa-miR-21-5p
- hsa-miR-26a-5p
- hsa-miR-26b-5p
- hsa-miR-3148
- hsa-miR-335-5p
- hsa-miR-3609
- hsa-miR-3611
- hsa-miR-3908
- hsa-miR-3942-5p
- hsa-miR-4311
- hsa-miR-4465
- hsa-miR-4496
- hsa-miR-4703-5p
- hsa-miR-4766-3p
- hsa-miR-4796-3p
- hsa-miR-519a-3p
- hsa-miR-519b-3p
- hsa-miR-519c-3p
- hsa-miR-519d-3p
- hsa-miR-526b-3p
- hsa-miR-548a-5p
- hsa-miR-548ab
- hsa-miR-548ad-5p
- hsa-miR-548ae-5p
- hsa-miR-548ag
- hsa-miR-548ah-5p
- hsa-miR-548ai
- hsa-miR-548ak
- hsa-miR-548am-5p
- hsa-miR-548ap-5p
- hsa-miR-548aq-5p
- hsa-miR-548ar-5p
- hsa-miR-548as-5p
- hsa-miR-548au-5p
- hsa-miR-548ay-5p
- hsa-miR-548b-5p
- hsa-miR-548ba
- hsa-miR-548bb-5p
- hsa-miR-548c-5p
- hsa-miR-548d-5p
- hsa-miR-548h-5p
- hsa-miR-548i
- hsa-miR-548j-5p
- hsa-miR-548m
- hsa-miR-548n
- hsa-miR-548o-5p
- hsa-miR-548w
- hsa-miR-548y
- hsa-miR-559
- hsa-miR-5697
- hsa-miR-570-5p
- hsa-miR-6715a-3p
- hsa-miR-6715b-3p
- hsa-miR-6739-5p
- hsa-miR-7-5p
- hsa-miR-8066
- hsa-miR-877-3p
- hsa-miR-93-5p
